Organism: Mus musculus (genes given as human orthologs)
Source: Harmonizome dataset WikiPathways Pathways
Set type: pathway

Genes (14):
C6, C9, CD55, C5, C1QC, C3, C1QA, C7, C1QB, C8A, C8B, C1S, C1R, C2

Set: Complement Activation, Classical Pathway(Mus musculus)
Link: http://www.wikipathways.org/instance/WP200_r72061
